Organism: Caenorhabditis elegans
Source: WormEnrichr library GO Biological Process GeneRIF
Set type: genes linked to the term through PubMed papers that mention both

Genes (51):
- cdk-1 (Cyclin-dependent kinase 1)
- unc-43 (Calcium/calmodulin-dependent protein kinase II association-domain domain-containing protein;Calcium/calmodulin-dependent protein kinase type II)
- unc-108 (Ras-related protein Rab-2)
- casy-1 (Calsyntenin C-terminal domain-containing protein;Secreted calsyntenin-1)
- unc-46 (Lysosome-associated membrane glycoprotein 5)
- atg-9 (Autophagy-related protein 9)
- hid-1 (Protein HID1)
- ehs-1 (Eps15 (endocytosis protein) Homologous Sequence)
- pde-4 (Phosphodiesterase;putative 3',5'-cyclic-AMP phosphodiesterase pde-4)
- lin-4 (ncRNA)
- zyg-8 (Serine/threonine-protein kinase zyg-8)
- abi-1 (SH3 domain-containing protein)
- unc-16 (JNK-interacting protein)
- rab-10 (Ras-related protein Rab-10)
- arl-8 (ADP-ribosylation factor-like protein 8B)
- pkc-2 (Protein kinase C;Protein kinase C-like 2)
- rab-5 (small monomeric GTPase)
- unc-41 (Putative stoned B-like protein)
- dab-1 (PID domain-containing protein)
- tom-1 (Lethal giant larvae homologue 2 domain-containing protein;V-SNARE coiled-coil homology domain-containing protein)
- mig-10 (Abnormal cell migration protein 10)
- hipr-1 (Huntington interacting protein related 1)
- cla-1 (Protein clarinet)
- unc-13 (Phorbol ester/diacylglycerol-binding protein unc-13;Protein kinase C)
- cpx-1 (Putative complexin-1)
- aipr-1 (AIP/AIPL N-terminal FKBP-type PPIase domain-containing protein)
- hsp-1 (Heat shock protein hsp-1)
- par-1 (Serine/threonine-protein kinase par-1)
- dnc-1 (Dynactin subunit 1;Dynein associated protein domain-containing protein)
- itsn-1 (Intersectin-1;SH3 domain-containing protein)
- unc-31 (Calcium-dependent secretion activator)
- syx-3 (Putative syntaxin-3)
- lrk-1 (Leucine-rich repeat serine/threonine-protein kinase 1)
- ric-19 (Resistance to inhibitors of cholinesterase protein 19)
- nab-1 (Neurabin-1)
- rabx-5 (Rab5 GDP/GTP exchange factor)
- sam-4 (BLOC-1-related complex subunit 5)
- unc-18 (Acetylcholine regulator unc-18)
- unc-104 (Kinesin-like protein unc-104)
- lin-2 (Protein lin-2)
- unc-14 (RUN domain-containing protein)
- unc-116 (Kinesin heavy chain)
- syd-2 (Liprin-alpha)
- rpm-1 (E3 ubiquitin-protein ligase rpm-1)
- unc-23 (BAG domain-containing protein)
- cdk-5 (Cyclin-dependent-like kinase 5)
- wsp-1 (CRIB domain-containing protein)
- unc-10 (Rab-3-interacting molecule unc-10)
- cho-1 (High-affinity choline transporter 1)
- eat-4 (Major facilitator superfamily (MFS) profile domain-containing protein;putative vesicular glutamate transporter eat-4)
- let-7 (ncRNA)

Gene set: synaptic vesicle transport (GO:0048489)
